Organism: Xenopus laevis
Source: Gene Ontology annotations
Aspect: biological process
Evidence codes: IEA electronic annotation; ISS sequence or structural similarity

Genes annotated directly (2):
- gmds.L: acts upstream of or within, IEA; ISS
- gmds.S: acts upstream of or within, IEA

Further genes annotated to more specific terms (7):
gmppb.L, gmppb.S, mpi.L, mpi.S, pmm1.L, pmm1.S, pmm2.L

GO term: GDP-mannose metabolic process
The chemical reactions and pathways involving GDP-mannose, a substance composed of mannose in glycosidic linkage with guanosine diphosphate.
Identifier: GO:0019673
Synonyms: GDP-mannose metabolism
Parent terms: is a nucleotide-sugar metabolic process
Child terms with annotated genes: GDP-mannose biosynthetic process (7); 'de novo' GDP-L-fucose biosynthetic process (2)
